Compounds and their targets, Probes & Drugs
Organism: Homo sapiens

C101248: KCNK13 (cellular pActivity 7.34); NLRP3 (cellular pActivity 6.97)
CVN293: KCNK13 (inhibitor; biochemical pActivity 7.31; cellular pActivity 7.39); NLRP3 (cellular pActivity 7.62)
LPS2336: KCNK2 (activator; biochemical pActivity 4.93)
GI 530159: KCNK2 (activator; biochemical pActivity 6.08); KCNK10 (activator)
ONO-6830634: KCNK2 (activator; cellular pActivity 6.48); KCNK10 (activator; cellular pActivity 6.72)
FLUNARIZINE: KCNK2 (biochemical pActivity 5.61); LOXA (biochemical pActivity 5.35)
C3001a: KCNK2 (cellular pActivity 4.89); KCNK10 (cellular pActivity 4.95); KCNK4 (cellular pActivity 4.82)
ONO-RS-082: KCNK2 (cellular pActivity 5.52)
TKIM: KCNK2 (cellular pActivity 5.52)
(3S)-BUTYLPHTHALIDE: KCNK2 (cellular pActivity 7.22)
PD120377: KCNK3 (biochemical pActivity 7.16; cellular pActivity 7.16)
AVE1231: KCNK3 (blocker; biochemical pActivity 6.7)
ML365 Analog: KCNK3 (cellular pActivity 6.34); KCNK9 (cellular pActivity 4.9)
TASK-1-IN-1: KCNK3 (cellular pActivity 6.83); KCNK9 (cellular pActivity 5.76)
KU124: KCNK3 (inhibitor; biochemical pActivity 5.85)
PK-THPP: KCNK9 (biochemical pActivity 7.46; cellular pActivity 7.04); KCNK3 (biochemical pActivity 6.52; cellular pActivity 6.52)
Bafrekalant: KCNK9 (biochemical pActivity 8.06; cellular pActivity 8.06); KCNK3 (biochemical pActivity 7.12; cellular pActivity 7.12)
OLIGOMYCIN A: KCNK9 (cellular pActivity 4.32)
ML365 Analog: KCNK9 (cellular pActivity 5.34); KCNK3 (cellular pActivity 7.22)
ML365 Analog: KCNK9 (cellular pActivity 6.06); KCNK3 (cellular pActivity 7.38)
ML365: KCNK9 (cellular pActivity 6.2); GRM5 (cellular pActivity 5.87); KCNK3 (cellular pActivity 8.1)
ML365 Analog: KCNK9 (cellular pActivity 6.56); KCNK3 (cellular pActivity 8.35)
ML365 Analog: KCNK9 (cellular pActivity 6.9); KCNK3 (cellular pActivity 8.01)
NS 19504: KCNMA1 (activator; biochemical pActivity 4.96); EPHX2 (cellular pActivity 4.16)
NS 11021: KCNMA1 (activator; biochemical pActivity 5.0; cellular pActivity 5.16)
BC5: KCNMA1 (activator; biochemical pActivity 5.6)
BMS 191011: KCNMA1 (activator; biochemical pActivity 5.6); RORC (biochemical pActivity 4.53)
GoSlo-SR-5-69: KCNMA1 (activator; biochemical pActivity 6.6)
PD234467: KCNMA1 (activator; biochemical pActivity 6.64)
DEHYDROSOYASAPONIN I: KCNMA1 (activator; biochemical pActivity 7.0)
ANDOLAST: KCNMA1 (activator; drug target)
PD217011: KCNMA1 (biochemical pActivity 4.91); AMPC (biochemical pActivity 4.05)
PD227604: KCNMA1 (biochemical pActivity 5.51)
PD128797: KCNMA1 (biochemical pActivity 8.49)
Iberiotoxin: KCNMA1 (blocker; biochemical pActivity 6.6)
VERRUCULOGEN: KCNMA1 (blocker; biochemical pActivity 7.0)
natrin: KCNMA1 (blocker; biochemical pActivity 7.47)
slotoxin: KCNMA1 (blocker; biochemical pActivity 8.82)
PD218521: KCNMA1 (cellular pActivity 4.87)
CROMOGLICATE LISETIL: KCNMA1 (modulator)
